Organism: Bos taurus
Source: Gene Ontology annotations
Aspect: molecular function
Evidence codes: IEA electronic annotation

Genes annotated directly (3):
- MOCS3 (molybdenum cofactor synthesis 3): enables, IEA
- TENT4A (terminal nucleotidyltransferase 4A): enables, IEA
- TENT4B (terminal nucleotidyltransferase 4B): enables, IEA

Further genes annotated to more specific terms (25):
- COASY (Coenzyme A synthase)
- FHIT (fragile histidine triad diadenosine triphosphatase)
- FICD
- FLAD1 (flavin adenine dinucleotide synthetase 1)
- G5E6K1
- GPHN (gephyrin)
- MTPAP (mitochondrial poly(A) polymerase)
- NMNAT1
- NMNAT2
- OAS1X (2',5'-oligoadenylate synthetase 1, 40/46kDa)
- OAS1Y (2',5'-oligoadenylate synthetase 1, 40/46kDa)
- OAS1Z (2',5'-oligoadenylate synthetase 1, 40/46kDa)
- OAS2 (2'-5'-oligoadenylate synthetase 2)
- PAPOLA (poly(A) polymerase alpha)
- PAPOLB (poly(A) polymerase beta)
- PAPOLG (poly(A) polymerase gamma)
- PAPSS1 (3'-phosphoadenosine 5'-phosphosulfate synthase 1)
- PAPSS2 (3'-phosphoadenosine 5'-phosphosulfate synthase 2)
- SELENOO (selenoprotein O)
- TENT2 (terminal nucleotidyltransferase 2)
- TENT5A (terminal nucleotidyltransferase 5A)
- TENT5B (terminal nucleotidyltransferase 5B)
- TENT5C (terminal nucleotidyltransferase 5C)
- TENT5D (terminal nucleotidyltransferase 5D)
- TUT1 (terminal uridylyl transferase 1, U6 snRNA-specific)

GO term: adenylyltransferase activity
Catalysis of the transfer of an adenylyl group to an acceptor.
Identifier: GO:0070566
Parent terms: is a nucleotidyltransferase activity
Child terms with annotated genes: nicotinamide-nucleotide adenylyltransferase activity (3); 2'-5'-oligoadenylate synthetase activity (4); FMN adenylyltransferase activity (1); nicotinate-nucleotide adenylyltransferase activity (3); pantetheine-phosphate adenylyltransferase activity (1); sulfate adenylyltransferase activity (2); adenylylsulfate-ammonia adenylyltransferase activity (1); molybdopterin adenylyltransferase activity (1); molybdopterin-synthase adenylyltransferase activity (1); AMPylase activity (2); poly(A) RNA polymerase activity (12)
